# Miconazole nitrate

Organism: Homo sapiens
Source: DSigDB
Evidence: ChEMBL activity

Targets (2):
- BAZ2B (bromodomain adjacent to zinc finger domain 2B): Potency 22387.2 nM
- CYP3A4 (cytochrome P450 family 3 subfamily A member 4): Potency 398.1 nM
